Organism: Mus musculus
Source: CellMarker 2.0
Tissue: Liver
Condition: normal

Marker genes (3):
- Lag3 (lymphocyte-activation gene 3): experiment (PMID 34242700)
- Tigit (T cell immunoreceptor with Ig and ITIM domains): experiment (PMID 34242700)
- Gzma (granzyme A): experiment (PMID 34242700)

Cell type: Effector T(Teff) cell, Liver
Cell Ontology: CL:0000911
Papers: T cells and monocyte-derived myeloid cells mediate immunotherapy-related hepatitis in a mouse model. Journal of hepatology 2021 (PMID 34242700)
